Organism: Homo sapiens
Source: Rat Genome Database disease ontology annotations
Evidence codes: IAGP association of genotype and phenotype

Genes annotated directly (1):
- PI4K2A (phosphatidylinositol 4-kinase type 2 alpha): IAGP from ClinVar; IAGP from OMIM; IAGP from ClinVar PMID:25741868

Disease: NEURODEVELOPMENTAL DISORDER WITH HYPERKINETIC MOVEMENTS, SEIZURES, AND STRUCTURAL BRAIN ABNORMALITIES
This disease is a severe autosomal recessive disorder characterized by failure to thrive in infancy, global developmental delay, hypotonia, motor abnormalities with inability to walk, involuntary movements, impaired intellectual development, absent speech, seizures, and structural brain abnormalities.
Identifier: DOID:9004115
Synonyms: NEDMSB
Parent terms: is a epilepsy; is a Hyperkinesis; is a Neurodevelopmental Disorders; is a Nervous System Malformations
